Gene set: GOBP_RESPONSE_TO_STARVATION
Species: Mus musculus
Database: MSigDB 2026.2.Mm, GO biological process
Description: response to starvation
Exact source: GO:0042594

Members (251):
Plin3, Map3k5, Wdr45b, Hmgcs2, Nupr2, Aldoa, Gas2l1, Prkag2, Hcrt, Mtor, Tbc1d5, Wnt4, Stk11, Mapk8, Srebf2, Rrp8, Seh1l, Kics2, Pick1, Asns, Ambra1, Yme1l1, Nprl3, Dsc2, Pak5,
Jun, Eif2s1, Clec16a, Hnrnpa1, Srebf1, Pck1, Lamp2, Myh13, Stk26, Apol6, Trim32, Tbl2, Atg5, Myod1, Pex2, Ppara, Fas, Fcor, Wrn, Mfsd5, Gcgr, Samtor, Map1lc3a, Rragd, Adsl,
Pcsk9, Atf2, Mat2a, Impact, Ehmt2, Gba1, Ulk2, Castor1, Mapk3, Cad, Bmpr2, Ttc5, Slc39a4, Eif2ak2, Axin1, Bhlha15, Comt, Upp1, Eif2ak1, Wdr59, Sfrp1, Gas6, Pak6, Wipi1, Lars1,
Glul, Slc34a1, Wdr45, Hfe, Galp, Tsc1, Rragb, Hmox2, Nprl2, Hnrnpl, Sesn3, Sesn1, Map1lc3b, Pik3c3, Pik3c2b, Fnip1, Fos, Atg7, Fabp1, Rraga, Sh3glb1, Eif2b1, Bcas3, Acat1, Cckar,
Gpr155, Atf3, Eif2ak3, Slc7a5, Prkch, Tulp3, Oxct1, Wnt9b, Akt1, Zfp36, Lrrk2, Foxo3, Larp1, Wdr24, Pik3r4, Prkag1, Yars1, Angptl4, Dpys, Ddit3, Kat5, Pak3, Szt2, Cartpt, Mybbp1a,
Depdc5, Hrk, Alb, Tfeb, Fads1, Rnase4, Kptn, Ulk3, Sar1a, Ulk1, Atf4, 4921509C19Rik, Atg4b, Mup1, Atxn3, Mfsd2a, Prkag3, Foxa3, Stk24, Nuak2, Gabarapl1, Plin2, Rnf152, Pak1, Usp4,
Dnajc15, Wipi2, Atm, Eif2a, Cbl, Foxk2, Ppm1d, Slc39a5, Sesn2, Mfsd8, Prkd1, Cadps2, Acadm, Vps41, Klhl22, Gabarap, Psenen, Alkal2, Eif2ak4, Nfe2l2, Tnrc6a, Ucn3, Gcn1, Itfg2, Smdt1,
Elapor1, Hspa8, Slco2b1, Ywhaz, Lrp11, Wnt2b, Atg14, Mfsd11, Cdkn1a, Pak4, Tnfrsf11a, Prkaa2, Sstr1, Pim1, Xbp1, Gabarapl2, Rragc, Pak2, Hspa5, Prkaa1, Slc38a3, Ywhag, Tsc2, Sirt1, Sar1b,
Gip, Mios, Mapk1, Pck2, Higd1a, Slc2a1, Klf10, Ifi207, Chek2, Inhbb, Rptor, Rps25, Suv39h1, Pdk4, Zc3h12a, Foxo1, Rnf167, Rbx1, Eif4ebp1, Fbxo22, Tcf7l2, Becn2, Flcn, Mcu, Foxk1,
Chka, Stambpl1, Prmt1, Ripor1, Jmy, Gck, Micu1, Trp53, Pmaip1, Fabp2, Cps1, Ucp2, 4933438K21Rik, Zfyve1, Krt20, Slc38a2, Bcl2, Tbc1d7, Ctsl, Pik3c2a, Becn1, Cul3, Cpeb4, Mtmr3, Dele1,
Bnip1
